Organism: Homo sapiens
Source: Harmonizome dataset GO Biological Process Annotations 2025
Set type: biological process
Association: gene-biological process associations from curated gene annotations
Measurement: association by literature curation

Genes (20):
ADCYAP1, CAMK2G, CLTRN, CYB5R4, FAM3B, GALP, HNF1A, MAFA, NEUROD1, PARK7, PDHX, PTPRN, PTPRN2, RAB11FIP2, RAB11FIP5, RAB43, RIMS2, SELENOT, SLC30A8, SNX19

Gene set: insulin secretion
The regulated release of proinsulin from secretory granules (B granules) in the B cells of the pancreas; accompanied by cleavage of proinsulin to form mature insulin. (Gene Ontology, GO_0030073)
Link: http://amigo.geneontology.org/amigo/term/GO:0030073
